Organism: Homo sapiens
Source: Enrichr library Rummagene transcription factors
Set type: gene sets mined from supplementary tables of open-access papers
Resource: https://rummagene.com/

Genes (231):
ALX3, ASCL1, ATF4, ATF7, BACH2, BATF3, BCL6B, BHLHE40, BHLHE41, BORCS8-MEF2B, BSX, CDX1, CDX2, CEBPA, CEBPB, CEBPD, CEBPE, CEBPG, CLOCK, CREB1, CREB3, CREB3L1, CTCF, CTCFL, DBP,
DLX6, E2F4, E2F6, EGR1, EGR2, EGR3, EGR4, EHF, ELF1, ELF3, ELF4, ELF5, ELK1, ELK3, ELK4, ERF, ERG, ESR1, ESR2, ESRRB, ETS1, ETV1, ETV2, ETV3, ETV4,
ETV5, ETV6, EVX1, EVX2, FEV, FLI1, FOS, FOSL1, FOSL2, FOXA1, FOXB1, FOXC1, FOXC2, FOXD1, FOXD2, FOXF2, FOXG1, FOXI1, FOXK1, FOXK2, FOXL1, FOXO4, FOXO6, FOXP1, FOXP2,
FOXP3, GLI2, GMEB2, HES5, HEY1, HEY2, HIF1A, HINFP, HLF, HMBOX1, HNF1A, HNF1B, HNF4G, HOXA10, HOXA13, HOXB13, HOXB2, HOXB3, HOXD11, HSF1, HSF2, HSF4, IRF1, IRF2, IRF3,
IRF4, IRF5, IRF7, IRF8, IRF9, JDP2, JUN, JUNB, JUND, KLF13, KLF14, KLF16, KLF4, KLF5, KLF9, LHX6, LIN54, LMX1A, LMX1B, MAFF, MAFG, MAFK, MAX, MEF2A, MEF2B,
MEF2C, MEF2D, MEOX1, MEOX2, MITF, MLX, MLXIPL, MNT, MNX1, MXI1, MYCN, MZF1, NEUROD1, NEUROD2, NFE2, NFIC, NFIL3, NFYA, NFYB, NKX6-1, NKX6-2, NR2C2, NR2F1, NR2F2, NR4A1,
NR4A2, NRF1, NRL, OLIG2, OLIG3, ONECUT1, ONECUT2, ONECUT3, OTX2, PAX3, PAX7, PBX2, PBX3, PDX1, PHOX2A, POU1F1, POU2F1, POU2F2, POU3F1, POU3F2, POU3F3, POU3F4, POU4F1, POU4F2, POU4F3,
POU5F1, POU5F1B, POU6F1, POU6F2, PROP1, RARA, RAX, RBPJ, RFX2, RFX3, RFX4, RFX5, RORA, RREB1, RUNX1, RUNX2, RUNX3, RXRB, RXRG, SOX15, SP1, SP2, SP3, SP4, SP8,
SPDEF, SPI1, SPIB, SPIC, STAT1, STAT3, TBXT, TCF7L2, TEF, TFE3, TFEB, TFEC, TWIST1, USF1, USF2, VAX1, VAX2, VDR, VSX1, XBP1, YY1, YY2, ZBTB33, ZBTB7A, ZBTB7C,
ZNF143, ZNF24, ZNF263, ZNF384, ZNF740, ZSCAN4

Gene set: PMC10229128-elife-82617-supp2.xlsx-IFNG 2H STAT1 Piccolo-ALT ID STAT1
Study: PMC10229128
